GAD Gene-Disease Associations
Organism: Homo sapiens
Source: Harmonizome
Gene-disease associations curated from genetic association studies

AGT (mitral valve prolapse syndrome; disease cluster belonging to disease group cardiovascular (Genetic Association Database))
JAK2, MPL (myeloproliferative disorders; polycythemia vera; primary myelofibrosis; thrombocythemia, essential; disease cluster belonging to disease group unknown (Genetic Association Database))
LBP (nonsurvivors of sepsis (male only); disease cluster belonging to disease group infection (Genetic Association Database))
IL17A, IL17F, MIF (dyspepsia; helicobacter infections; inflammation; disease cluster belonging to disease group infection (Genetic Association Database))
GJB2 (chromosome aberrations; chromosome abnormality; complete hearing loss; deafness; disease cluster belonging to disease group unknown (Genetic Association Database))
SMN1 (sporadic adult-onset lower motor neuron disease; disease cluster belonging to disease group other (Genetic Association Database))
ATG16L1, IL23R (celiac disease; colitis, ulcerative; crohn disease; disease cluster belonging to disease group immune (Genetic Association Database))
IL2 (heart transplant, rejection after; disease cluster belonging to disease group other (Genetic Association Database))
IL6, IL6R (multiple myeloma; myelodysplastic syndromes; disease cluster belonging to disease group cancer (Genetic Association Database))
CYP17A1 (testosterone; bone density; stature; disease cluster belonging to disease group other (Genetic Association Database))
ICAM1 (fibrosis; hepatitis b, chronic; disease cluster belonging to disease group unknown (Genetic Association Database))
MBL2, MTTP, TNF (hepatitis b; hepatitis b, chronic; disease cluster belonging to disease group infection (Genetic Association Database))
FGFR4 (cancer progression and tumor cell motility; disease cluster belonging to disease group cancer (Genetic Association Database))
NOS3, PRKCH, SORBS1 (brain infarction;)
MTHFR (hyperhomocysteinemia; myocardial ischemia; disease cluster belonging to disease group metabolic (Genetic Association Database))
CRP (cerebrovascular disorders; myocardial ischemia; disease cluster belonging to disease group cardiovascular (Genetic Association Database))
F2, F5, MTHFR (arterial occlusive diseases; thrombosis; disease cluster belonging to disease group cardiovascular (Genetic Association Database))
MSH2 (non-hodgkin lymphomas; disease cluster belonging to disease group cancer (Genetic Association Database))
CYP2D6 (basal ganglia diseases;)
IL4, IL4R (adenocarcinoma; hypersensitivity; pancreatic neoplasm; pancreatic neoplasms; disease cluster belonging to disease group cancer (Genetic Association Database))
GSTO1, GSTO2, SMYD3 (breast cancer; colorectal cancer; liver cancer; disease cluster belonging to disease group cancer (Genetic Association Database))
ACE, F2, F5, MTHFR, TNF (pregnancy complications, hematologic; premature birth; thrombophilia; disease cluster belonging to disease group reproduction (Genetic Association Database))
BRAF, IDH1, RASA1 (adenoma, oxyphilic; carcinoma, medullary; carcinoma, papillary; medullary carcinoma; thyroid neoplasm; thyroid neoplasms; disease cluster belonging to disease group cancer (Genetic Association Database))
PRKCH (atherosclerosis; brain infarction; hypertension; disease cluster belonging to disease group cardiovascular (Genetic Association Database))
HFE (hemochromatosis; hepatitis c, chronic; liver cirrhosis; disease cluster belonging to disease group hematological (Genetic Association Database))
APOA1, LPA (heart disease, ischemic; lipoprotein; disease cluster belonging to disease group cardiovascular (Genetic Association Database))
ACE (aortic aneurysm, abdominal; aortic diseases; arterial occlusive diseases; hypertension; disease cluster belonging to disease group cardiovascular (Genetic Association Database))
BRAF (carcinoma, papillary; neoplasm invasiveness; thyroid neoplasm; thyroid neoplasms; disease cluster belonging to disease group cancer (Genetic Association Database))
MTHFR (cleft lip; cleft palate; mouth abnormalities; disease cluster belonging to disease group developmental (Genetic Association Database))
LEPR (early-onset prostate cancer; disease cluster belonging to disease group cancer (Genetic Association Database))
